microRNA set: ZNF543
Species: Homo sapiens
Database: miEAA, miRTarBase mature

microRNAs (37):
hsa-miR-1208, hsa-miR-153-5p, hsa-miR-181b-2-3p, hsa-miR-181b-3p, hsa-miR-30a-5p, hsa-miR-30b-5p, hsa-miR-30c-5p, hsa-miR-30d-5p, hsa-miR-30e-5p, hsa-miR-4252, hsa-miR-4258, hsa-miR-4420, hsa-miR-4474-3p, hsa-miR-4486, hsa-miR-4643, hsa-miR-4649-5p, hsa-miR-4717-3p, hsa-miR-4766-5p, hsa-miR-4793-3p, hsa-miR-494-3p, hsa-miR-508-5p, hsa-miR-561-3p, hsa-miR-576-3p, hsa-miR-642a-3p, hsa-miR-642b-3p,
hsa-miR-6512-3p, hsa-miR-653-3p, hsa-miR-661, hsa-miR-6720-5p, hsa-miR-6729-5p, hsa-miR-6760-3p, hsa-miR-6849-3p, hsa-miR-7108-3p, hsa-miR-766-3p, hsa-miR-7703, hsa-miR-7844-5p, hsa-miR-939-3p
